GO term: glycine dehydrogenase (decarboxylating) activity
Species: Drosophila melanogaster
Database: Gene Ontology annotations
Description: Catalysis of the reaction: N(6)-[(R)-lipoyl]-L-lysyl-[glycine-cleavage complex H protein] + glycine + H+ = N(6)-[(R)-S(8)-aminomethyldihydrolipoyl]-L-lysyl-[glycine-cleavage complex H protein] + CO2.
Identifier: GO:0004375
Parent terms: is a oxidoreductase activity, acting on the CH-NH2 group of donors, disulfide as acceptor
Aspect: molecular function
Evidence codes: IBA biological aspect of ancestor; IEA electronic annotation; ISS sequence or structural similarity

Genes annotated directly (1):
- CG3999 (uncharacterized protein): enables, IEA; ISS; IBA
